# regulation of epithelial to mesenchymal transition

Organism: Rattus norvegicus
Source: Gene Ontology annotations
Aspect: biological process
Evidence codes: IEA electronic annotation; ISO sequence orthology; ISS sequence or structural similarity

Any process that modulates the rate, frequency, or extent of epithelial to mesenchymal transition. Epithelial to mesenchymal transition where an epithelial cell loses apical/basolateral polarity, severs intercellular adhesive junctions, degrades basement membrane components and becomes a migratory mesenchymal cell.

Genes annotated directly (7):
- Aplf (aprataxin and PNKP like factor): involved in, IEA; ISO
- Grem1 (gremlin 1, DAN family BMP antagonist): involved in, ISO
- Mad2l2 (mitotic arrest deficient 2 like 2): involved in, IEA
- Pofut2 (protein O-fucosyltransferase 2): acts upstream of or within, ISO
- Smad7 (SMAD family member 7): involved in, ISO
- Tgfbr1 (transforming growth factor, beta receptor 1): involved in, ISS
- Tiam1 (TIAM Rac1 associated GEF 1): involved in, ISO

Genes annotated directly: involved in, ISS; ISO (5):
Ctnnb1, Mcrip1, Qki, Ell3, Epha3

Further genes annotated to more specific terms (113):
- Acvr1 (activin A receptor type 1)
- Adam8 (ADAM metallopeptidase domain 8)
- Adipor1 (adiponectin receptor 1)
- Ager (advanced glycosylation end product-specific receptor)
- Agt (angiotensinogen)
- Alx1 (ALX homeobox 1)
- Axin2 (axin 2)
- Bambi (BMP and activin membrane-bound inhibitor)
- Bcl9l (BCL9 like)
- Bmp2 (bone morphogenetic protein 2)
- Bmp4 (bone morphogenetic protein 4)
- Bmp7 (bone morphogenetic protein 7)
- Col1a1 (collagen type I alpha 1 chain)
- Crb2 (crumbs cell polarity complex component 2)
- Dab2 (DAB adaptor protein 2)
- Dab2ip (DAB2 interacting protein)
- Dact3 (dishevelled-binding antagonist of beta-catenin 3)
- Dsg2 (desmoglein 2)
- Efna1 (ephrin A1)
- Emp2 (epithelial membrane protein 2)
- Eng (endoglin)
- Epha4 (Eph receptor A4)
- Ezh2 (enhancer of zeste 2 polycomb repressive complex 2 subunit)
- Fbxo11 (F-box protein 11)
- Fermt2 (FERM domain containing kindlin 2)
- Foxa1 (forkhead box A1)
- Foxa2 (forkhead box A2)
- Foxc1 (forkhead box C1)
- Foxm1 (forkhead box M1)
- Fuz (fuzzy planar cell polarity protein)
- Gata3 (GATA binding protein 3)
- Gcnt2 (glucosaminyl (N-acetyl) transferase 2)
- Glipr2 (GLI pathogenesis-related 2)
- Gsk3b (glycogen synthase kinase 3 beta)
- Hdac2 (histone deacetylase 2)
- Hpn (hepsin)
- Il17rd (interleukin 17 receptor D)
- Il1b (interleukin 1 beta)
- Il6 (interleukin 6)
- Isl1 (ISL LIM homeobox 1)
- Jag1 (jagged canonical Notch ligand 1)
- Kat8 (lysine acetyltransferase 8)
- Kdm1a (lysine demethylase 1A)
- Ldlrad4 (low density lipoprotein receptor class A domain containing 4)
- Lef1 (lymphoid enhancer binding factor 1)
- Loxl2 (lysyl oxidase-like 2)
- Lrg1 (leucine-rich alpha-2-glycoprotein 1)
- Mark1 (microtubule affinity regulating kinase 1)
- Mdk (midkine)
- Mir130a (microRNA 130a)
- Mir142 (microRNA 142)
- Mir144 (microRNA 144)
- Mir145 (microRNA 145)
- Mir18a (microRNA 18a)
- Mir19a (microRNA 19a)
- Mir19b1 (microRNA 19b-1)
- Mir19b2 (microRNA 19b-2)
- Mir200c (microRNA 200c)
- Mir202 (microRNA 202)
- Mir204 (microRNA 204)
- Mir21 (microRNA 21)
- Mir214 (microRNA 214)
- Mir221 (microRNA 221)
- Mir222 (microRNA 222)
- Mir295-1 (microRNA 295-1)
- Mir295-2 (microRNA 295-2)
- Mir29b-3 (microRNA mir-29b-3)
- Mir29b1 (microRNA 29b-1)
- Mir29b2 (microRNA 29b-2)
- Mir31 (microRNA 31)
- Mtor (mechanistic target of rapamycin kinase)
- Myocd (myocardin)
- Nkx2-1 (NK2 homeobox 1)
- Nog (noggin)
- Notch1 (notch receptor 1)
- Olfm1 (olfactomedin 1)
- Ovol2 (ovo-like zinc finger 2)
- Pdpn (podoplanin)
- Ppp2ca (protein phosphatase 2 catalytic subunit alpha)
- Pten (phosphatase and tensin homolog)
- Ptk2 (protein tyrosine kinase 2)
- Rgcc (regulator of cell cycle)
- Sdcbp (syndecan binding protein)
- Sdhaf2 (succinate dehydrogenase complex assembly factor 2)
- Sfrp1 (secreted frizzled-related protein 1)
- Sfrp2 (secreted frizzled-related protein 2)
- Smad2 (SMAD family member 2)
- Smad3 (SMAD family member 3)
- Smad4 (SMAD family member 4)
- Snai1 (snail family transcriptional repressor 1)
- Spred1 (sprouty-related, EVH1 domain containing 1)
- Spred2 (sprouty-related, EVH1 domain containing 2)
- Spred3 (sprouty-related, EVH1 domain containing 3)
- Spry1 (sprouty RTK signaling antagonist 1)
- Spry2 (sprouty RTK signaling antagonist 2)
- Spsb3 (splA/ryanodine receptor domain and SOCS box containing 3)
- Tbx20 (T-box transcription factor 20)
- Tcf7l2 (transcription factor 7 like 2)
- Tgfb1 (transforming growth factor, beta 1)
- Tgfb1i1 (transforming growth factor beta 1 induced transcript 1)
- Tgfb2 (transforming growth factor, beta 2)
- Tgfb3 (transforming growth factor, beta 3)
- Tgfbr2 (transforming growth factor, beta receptor 2)
- Tgfbr3 (transforming growth factor beta receptor 3)
- Trim62 (tripartite motif-containing 62)
- Tsc2 (TSC complex subunit 2)
- Twist1 (twist family bHLH transcription factor 1)
- Usf3 (upstream transcription factor family member 3)
- Vasn (vasorin)
- Vegfa (vascular endothelial growth factor A)
- Wwtr1 (WW domain containing transcription regulator 1)
- Zfp703 (zinc finger protein 703)
- Znf750 (zinc finger protein 750)

Identifier: GO:0010717
Parent terms: is a regulation of cell differentiation
Regulates: regulates epithelial to mesenchymal transition
Child terms with annotated genes: positive regulation of epithelial to mesenchymal transition (61); negative regulation of epithelial to mesenchymal transition (58); regulation of cardiac epithelial to mesenchymal transition (13); regulation of neural crest formation (1)
